Organism: Homo sapiens
Source: DSigDB
Evidence: PubChem bioassay activity

Targets (1):
- NFKB1 (nuclear factor kappa B subunit 1): Potency 0.4467 uM

Compound: chlorpropamide
